# plasma membrane bounded cell projection cytoplasm

Organism: Mus musculus
Source: Gene Ontology annotations
Aspect: cellular component
Evidence codes: ISO sequence orthology

All of the contents of a plasma membrane bounded cell projection, excluding the plasma membrane surrounding the projection.

Genes annotated directly (3):
- Akr1b1 (aldo-keto reductase family 1 member B): located in, ISO
- Cntf (ciliary neurotrophic factor): located in, ISO
- Ranbp1 (RAN binding protein 1): located in, ISO

Identifier: GO:0032838
Parent terms: is a cytoplasmic region; part of plasma membrane bounded cell projection
